Organism: Arabidopsis thaliana
Source: Gene Ontology annotations
Aspect: molecular function
Evidence codes: IEA electronic annotation; IMP mutant phenotype

Genes annotated directly (1):
- SBPASE: enables, IMP PMID:15863701; IEA

GO term: sedoheptulose-bisphosphatase activity
Catalysis of the reaction: sedoheptulose 1,7-bisphosphate + H2O = sedoheptulose 7-phosphate + phosphate.
Identifier: GO:0050278
Parent terms: is a phosphatase activity
